# testis

Organism: Sus scrofa
Source: TISSUES (Jensen lab), knowledge channel; confidence from 1 to 5
Aspect: BrendaTissueOBO

A typically paired male reproductive gland that produces sperm and that in most mammals is contained within the scrotum at sexual maturity.

Genes annotated directly: confidence 4, UniProtKB-RC (18):
- ACR (acrosin)
- ACYP1 (acylphosphatase 1)
- CYP11A1 (cytochrome P450 family 11 subfamily A member 1)
- CYP17A1 (cytochrome P450 family 17 subfamily A member 1)
- INSL3 (insulin like 3)
- LSM1 (LSM1 homolog, mRNA degradation associated)
- MAEL (maelstrom spermatogenic transposon silencer)
- MFGE8 (milk fat globule EGF and factor V/VIII domain containing)
- MSMO1 (methylsterol monooxygenase 1)
- NR0B1 (nuclear receptor subfamily 0 group B member 1)
- ODF1 (outer dense fiber of sperm tails 1)
- PRM1 (protamine 1)
- PRM2 (protamine 2)
- RNF114 (ring finger protein 114)
- TGFBR1 (transforming growth factor beta receptor 1)
- TNP1 (transition protein 1)
- TNP2 (transition protein 2)
- ZPBP (zona pellucida binding protein)

Identifier: BTO:0001363
Parent terms: is a male reproductive gland; is a gonad; is a internal male genital organ
